Organism: Homo sapiens
Source: Harmonizome dataset GO Biological Process Annotations 2025
Set type: biological process
Association: gene-biological process associations from curated gene annotations
Measurement: association by literature curation

Genes (19):
- ARB2A (ARB2 cotranscriptional regulator A)
- CDH2 (cadherin 2)
- CYP26C1 (cytochrome P450 family 26 subfamily C member 1)
- FBXL17 (F-box and leucine rich repeat protein 17)
- HTR2B (5-hydroxytryptamine receptor 2B)
- KBTBD8 (kelch repeat and BTB domain containing 8)
- KLHL12 (kelch like family member 12)
- LRP6 (LDL receptor related protein 6)
- MEF2C (myocyte enhancer factor 2C)
- NOLC1 (nucleolar and coiled-body phosphoprotein 1)
- NRG1 (neuregulin 1)
- OTUD5 (OTU deubiquitinase 5)
- PDCD6 (programmed cell death 6)
- PEF1 (penta-EF-hand domain containing 1)
- SNAI2 (snail family transcriptional repressor 2)
- SOX8 (SRY-box transcription factor 8)
- TAPT1 (transmembrane anterior posterior transformation 1)
- TCOF1 (treacle ribosome biogenesis factor 1)
- WNT8A (Wnt family member 8A)

Set: neural crest cell differentiation
The process in which a relatively unspecialized cell acquires specialized features of a neural crest cell. (Gene Ontology, GO_0014033)
Link: http://amigo.geneontology.org/amigo/term/GO:0014033
